Organism: Schizosaccharomyces pombe
Source: Gene Ontology annotations
Aspect: molecular function
Evidence codes: IBA biological aspect of ancestor; IDA direct assay; IEA electronic annotation; ISO sequence orthology

Genes annotated directly (7):
- pho84: enables, IEA; ISO
- pho841: enables, IEA; ISO
- pho842: enables, ISO
- pho843: enables, ISO
- plt1: enables, IBA
- SPOM_SPBC1703.13C: enables, IEA; IBA
- spx2 (SPX/EXS domain-containing protein): enables, IDA (occurs in plasma membrane; part of phosphate ion export across plasma membrane) PMID:37949217; IBA

Further genes annotated to more specific terms (1):
SPOM_SPBC12D12.05C

GO term: phosphate transmembrane transporter activity
Enables the transfer of phosphate ions from one side of a membrane to the other, up its concentration gradient. The transporter binds the solute and undergoes a series of conformational changes. Transport works equally well in either direction and is driven by a chemiosmotic source of energy. Secondary active transporters include symporters and antiporters.
Identifier: GO:0005315
Synonyms: inorganic phosphate transmembrane transporter activity
Parent terms: is a secondary active transmembrane transporter activity
Child terms with annotated genes: organophosphate:phosphate antiporter activity (1)
